hyperferritinemia-cataract syndrome
Homo sapiens, Alliance of Genome Resources disease annotations

A syndrome characterized by elevated circulating levels of ferritin without iron overload and early onset cataracts that has material basis in heterozygous mutation in the iron responsive element in the 5-prime noncoding region of FTL on 19q13.33.

Identifier: DOID:0111256
Synonyms: Bonneau-Beaumont syndrome; dominant hyperferritinemia and cataract; hereditary hyperferritinemia-cataract syndrome; hereditary hyperferritinemia with congenital cataracts; HHCS; HRFTC
Parent terms: is a autosomal dominant disease; is a syndrome; is a cataract; is a Hyperferritinemia
Evidence codes: IAGP association of genotype and phenotype

Associated genes (1):
- FTL (ferritin light chain): implicated, IAGP PMID:22020773; IAGP PMID:9292547; IAGP
